Compounds and their targets, Probes & Drugs
Organism: Homo sapiens

WAY-298711: ALDH1A1 (biochemical pActivity 4.4); INHA (biochemical pActivity 4.98)
WAY-309605: ALDH1A1 (biochemical pActivity 4.4); KDM4E (biochemical pActivity 4.45)
PD227110: ALDH1A1 (biochemical pActivity 4.4); KDM4E (biochemical pActivity 4.45); RORC (biochemical pActivity 5.75)
WAY-621733: ALDH1A1 (biochemical pActivity 4.4); KDM4E (biochemical pActivity 4.5)
SD-95898: ALDH1A1 (biochemical pActivity 4.4); KDM4E (biochemical pActivity 4.55)
PD220148: ALDH1A1 (biochemical pActivity 4.4); KDM4E (biochemical pActivity 4.6)
WAY-232669: ALDH1A1 (biochemical pActivity 4.4); KDM4E (biochemical pActivity 4.6); TAAR1 (cellular pActivity 6.79)
Adrenic Acid: ALDH1A1 (biochemical pActivity 4.4); KDM4E (biochemical pActivity 5.15)
WAY-268997: ALDH1A1 (biochemical pActivity 4.4); KMT2A (biochemical pActivity 4.45); MEN1 (biochemical pActivity 4.45)
PD227425: ALDH1A1 (biochemical pActivity 4.4); KMT2A (biochemical pActivity 4.95); MEN1 (biochemical pActivity 4.95)
PD228899: ALDH1A1 (biochemical pActivity 4.4); KMT2A (biochemical pActivity 5.05); MEN1 (biochemical pActivity 5.05)
PD227574: ALDH1A1 (biochemical pActivity 4.4); L3MBTL1 (biochemical pActivity 5.4); TGR (biochemical pActivity 4.35)
PD227873: ALDH1A1 (biochemical pActivity 4.4); L3MBTL1 (biochemical pActivity 6.95)
WAY-601017: ALDH1A1 (biochemical pActivity 4.4); LAP (biochemical pActivity 4.17)
PD230675: ALDH1A1 (biochemical pActivity 4.4); LAP (biochemical pActivity 5.26)
METACETAMOL: ALDH1A1 (biochemical pActivity 4.4); LDHB (biochemical pActivity 4.11); CYP1A2 (cellular pActivity 5.7)
WAY-633593: ALDH1A1 (biochemical pActivity 4.4); LMNA (biochemical pActivity 4.45); PKM (biochemical pActivity 4.5)
PD231801: ALDH1A1 (biochemical pActivity 4.4); LMNA (biochemical pActivity 7.7)
WAY-621998: ALDH1A1 (biochemical pActivity 4.4); MAPK1 (biochemical pActivity 4.4)
PD226214: ALDH1A1 (biochemical pActivity 4.4); MAPK1 (biochemical pActivity 5.5)
PD231771: ALDH1A1 (biochemical pActivity 4.4); MAPT (biochemical pActivity 4.35); KDM4E (biochemical pActivity 4.5)
PD227481: ALDH1A1 (biochemical pActivity 4.4); MAPT (biochemical pActivity 4.5)
WAY-298809: ALDH1A1 (biochemical pActivity 4.4); MAPT (biochemical pActivity 4.55); RORC (biochemical pActivity 5.0)
WAY-345686: ALDH1A1 (biochemical pActivity 4.4); MAPT (biochemical pActivity 4.72)
PD227765: ALDH1A1 (biochemical pActivity 4.4); MAPT (biochemical pActivity 4.9)
ADRENOGLOMERULOTROPIN: ALDH1A1 (biochemical pActivity 4.4); MAPT (biochemical pActivity 5.4); HTR2B (cellular pActivity 6.31)
WAY-298871: ALDH1A1 (biochemical pActivity 4.4); MAPT (biochemical pActivity 5.9); FBA (biochemical pActivity 5.05)
PD218140: ALDH1A1 (biochemical pActivity 4.4); MCOLN3 (cellular pActivity 5.6)
PD075992: ALDH1A1 (biochemical pActivity 4.4); MTNR1A (biochemical pActivity 8.66); MTNR1B (biochemical pActivity 8.66)
WAY-342197: ALDH1A1 (biochemical pActivity 4.4); NPSR1 (biochemical pActivity 7.2)
WAY-602386: ALDH1A1 (biochemical pActivity 4.4); NS1 (biochemical pActivity 4.7)
PD233259: ALDH1A1 (biochemical pActivity 4.4); PYK (biochemical pActivity 5.0); RORC (biochemical pActivity 5.3)
PD228391: ALDH1A1 (biochemical pActivity 4.4); RECQL (biochemical pActivity 5.5); TSHR (biochemical pActivity 4.5)
PD226749: ALDH1A1 (biochemical pActivity 4.4); RORC (biochemical pActivity 4.45); TGR (biochemical pActivity 4.35)
PD229803: ALDH1A1 (biochemical pActivity 4.4); RORC (biochemical pActivity 4.78); LMNA (biochemical pActivity 4.95)
WAY-348739: ALDH1A1 (biochemical pActivity 4.4); RORC (biochemical pActivity 5.28)
WAY-628650: ALDH1A1 (biochemical pActivity 4.4); RORC (biochemical pActivity 5.45)
PD232439: ALDH1A1 (biochemical pActivity 4.4); RORC (biochemical pActivity 5.55)
PD233399: ALDH1A1 (biochemical pActivity 4.4); RORC (biochemical pActivity 6.8)
STREPTOMYCIN: ALDH1A1 (biochemical pActivity 4.4); RPSL (inhibitor); PADI4 (inhibitor)
